# Holliday junction resolvase complex

Organism: Schizosaccharomyces pombe
Source: Gene Ontology annotations
Aspect: cellular component
Evidence codes: IBA biological aspect of ancestor; IDA direct assay; IEA electronic annotation; IPI physical interaction

An endodeoxyribonuclease complex that resolves the 4-way DNA intermediates of a Holliday junction into two separate duplex DNA molecules. Can be branch-migration associated.

Genes annotated directly (2):
- mus81 (Holliday junction resolvase subunit Mus81): part of, IDA PMID:11719193; IDA PMID:14527419; IPI PMID:17363897; IBA; 1 more
- eme1 (Holliday junction resolvase subunit Eme1): part of, IDA PMID:11719193; IPI PMID:17363897; IEA; IBA

Identifier: GO:0048476
Synonyms: resolvasome
Parent terms: is a endodeoxyribonuclease complex
